diet induced thermogenesis
Canis lupus familiaris, Gene Ontology annotations

The process that results in increased metabolic rate in tissues of an organism. It is triggered by the detection of dietary excess. This process is achieved via signaling in the sympathetic nervous system.

Identifier: GO:0002024
Parent terms: is a adaptive thermogenesis; part of response to dietary excess
Aspect: biological process
Evidence codes: IEA electronic annotation; ISS sequence or structural similarity

Genes annotated directly (4):
- APPL2 (adaptor protein, phosphotyrosine interacting with PH domain and leucine zipper 2): involved in, IEA
- SCT (secretin): involved in, IEA; ISS
- TRPV4 (transient receptor potential cation channel subfamily V member 4): involved in, IEA
- SORL1 (sortilin related receptor 1): involved in, IEA
